# production of siRNA involved in RNA interference (GO:0030422)

Organism: Drosophila melanogaster
Source: FlyEnrichr library GO Biological Process GeneRIF Predicted zscore
Set type: genes predicted for the term from their co-expression with genes already linked to it

Genes (33):
- pnut (peanut)
- pzg (putzig)
- Utx (Utx histone demethylase)
- CtBP (C-terminal Binding Protein)
- Hel25E (Helicase at 25E)
- stwl (stonewall)
- tgo (tango)
- polybromo (polybromo)
- Sfmbt (Scm-related gene containing four mbt domains)
- Prp40 (pre-mRNA processing factor 40)
- Aps (Aps pyrophosphatase)
- mbt (mushroom bodies tiny)
- wls (wntless)
- Apc2 (Adenomatous polyposis coli 2)
- hpo (hippo)
- CoRest (CoRest)
- HDAC1 (Histone deacetylase 1)
- mod(mdg4) (modifier of mdg4)
- Chro (Chromator)
- Ino80 (INO80 complex subunit)
- gro (groucho)
- Cp190 (Centrosomal protein 190kD)
- polo (polo)
- Su(var)3-9 (Suppressor of variegation 3-9)
- SuUR (Suppressor of Under-Replication)
- pea (peanuts)
- smo (smoothened)
- SoYb (Sister of Yb)
- Caf1-55 (Chromatin assembly factor 1, p55 subunit)
- Cdc6 (Cell division cycle 6)
- MED24 (Mediator complex subunit 24)
- pbl (pebble)
- Top2 (Topoisomerase 2)
